Organism: Homo sapiens
Source: Human Phenotype Ontology gene annotations

Genes with this phenotype in their diseases (2):
- KIF21A (kinesin family member 21A): congenital fibrosis of extraocular muscles type 1 (OMIM:135700)
- PHOX2A (paired like homeobox 2A): fibrosis of extraocular muscles, congenital, 2 (OMIM:602078)

Phenotype: Restrictive external ophthalmoplegia
Fibrosis of the external ocular muscles such that the eyes of affected individuals are partially or completely fixed in a strabismic position. Residual eye movements are significantly limited.
Identifier: HP:0007936
Synonyms: Restrictive ophthalmoplegia
Parent terms: is a External ophthalmoplegia
